Organism: Caenorhabditis elegans
Source: WormEnrichr library GO Biological Process GeneRIF
Set type: genes linked to the term through PubMed papers that mention both

Genes (14):
atf-7, cps-6, dlk-1, dnj-27, fis-1, hif-1, lgg-2, mce-1, mev-1, phb-1, phb-2, pmk-3, sek-3, ucp-4

Gene set: autophagy of mitochondrion (GO:0000422)
